Organism: Mus musculus
Source: Gene Ontology annotations
Aspect: cellular component
Evidence codes: IBA biological aspect of ancestor; IDA direct assay; IEA electronic annotation; ISO sequence orthology; ISS sequence or structural similarity

Genes annotated directly (3):
- Prr3 (proline-rich polypeptide 3): part of, IBA
- Tox4 (TOX high mobility group box family member 4): part of, ISS; ISO
- Ppp1r10: part of, IDA PMID:20516061; IBA; IEA; ISO

Genes annotated directly: part of, ISS; IEA; ISO (5):
Ppp1ca, Ppp1cb, Ppp1cc, Ppp1r12a, Wdr82

GO term: PTW/PP1 phosphatase complex
A protein serine/threonine phosphatase complex that contains a catalytic subunit (PPP1CA, PPP1CB or PPP1CC) and the regulatory subunits PPP1R10 (PNUTS), TOX4 and WDR82, and plays a role in the control of chromatin structure and cell cycle progression during the transition from mitosis into interphase.
Identifier: GO:0072357
Parent terms: is a protein phosphatase type 1 complex
